# Rorc (RAR-related orphan receptor gamma)

Organism: Mus musculus
Source: RegNetwork

Targets (45):
Cul3, Vdr, Med1, Irf4, Nr1d2, Hif1a, Pparg, Nr0b1, Ctcf, Thrb, Il17f, Ewsr1, Rxrb, Il1r1, Ppard, Nr2f6, Nr2c2ap, Nr5a1, Nr4a2, Cry1, Rarg, Nr0b2, Esrrg, Nr1h3, Nr2e1,
Esrrb, Il17a, Nrbf2, Nr4a1, Esr2, Nr1h4, Il23r, Batf, Il17ra, Il12rb1, Nr1i2, Nr5a2, Rxra, Maf, Chd4, Nr1d1, Nr1i3, Hnf4a, Stat3, Rorc
